# Chlamydiaceae Infections

Organism: Mus musculus
Source: Rat Genome Database disease ontology annotations
Evidence codes: IEP expression pattern; IMP mutant phenotype

Infections with bacteria of the family CHLAMYDIACEAE.

Genes annotated directly (3):
- Pten (phosphatase and tensin homolog): IEP PMID:27448447
- Cd1d1 (CD1d1 antigen): IMP PMID:23999314
- Plac8 (placenta-specific 8): exacerbates, IMP PMID:22238459

Further genes annotated to more specific terms (25):
Ccr5, Cd274, Cd40, Col1a1, Cxcl15, Foxp3, H2-M2, H2-Q4, Hdc, Icam1, Ido1, Ido2, Ifng, Il10, Il13, Il17a, Lcn2, Mir21a, Mmp14, Mmp2, Nos2, Pdcd1, Pik3cd, Tgfb1, Tnf

Identifier: DOID:9008090
Synonyms: Chlamydiaceae Infection
Parent terms: is a Gram-Negative Bacterial Infections
Child terms with annotated genes: chlamydia (21); Chlamydophila Infections (10)
